# Meckel syndrome 3

Organism: Caenorhabditis elegans
Source: Alliance of Genome Resources disease annotations
Evidence codes: IEA electronic annotation

A Meckel syndrome that has material basis in an autosomal recessive mutation of the TMEM67 gene on chromosome 8q22.1.

Associated genes (1):
- mks-3 (Meckelin): implicated via orthology, IEA based on TMEM67 (Hsa), Tmem67 (Rno), tmem67 (Dre)

Identifier: DOID:0070117
Synonyms: Meckel-Gruber Syndrome, Type 3; Meckel syndrome type 3; MKS3
Parent terms: is a Meckel syndrome; is a polycystic kidney disease; is a Encephalocele; is a Ciliary Motility Disorders
